Organism: Sus scrofa
Source: Gene Ontology annotations
Aspect: cellular component
Evidence codes: IEA electronic annotation

Genes annotated directly (2):
- CTNNB1 (catenin beta 1): part of, IEA
- TCF7L2 (transcription factor 7 like 2): part of, IEA

GO term: beta-catenin-TCF7L2 complex
A protein complex that contains beta-catenin and TCF7L2 (TCF4), binds to the TCF DNA motif within a promoter element, and is involved in the regulation of WNT target gene transcription.
Identifier: GO:0070369
Synonyms: beta-catenin-TCF4 complex
Parent terms: is a catenin-TCF7L2 complex; is a beta-catenin-TCF complex
